# thiamine-containing compound metabolic process

Organism: Gallus gallus
Source: Gene Ontology annotations
Aspect: biological process
Evidence codes: IEA electronic annotation

The chemical reactions and pathways involving thiamine (vitamin B1), and compounds derived from it.

Genes annotated directly (1):
- SLC25A19 (solute carrier family 25 member 19): involved in, IEA

Further genes annotated to more specific terms (2):
- SLC19A2 (solute carrier family 19 member 2)
- TPK1 (thiamin pyrophosphokinase 1)

Identifier: GO:0042723
Synonyms: thiamin and derivative metabolic process; thiamin and derivative metabolism; thiamin-containing compound metabolic process; thiamine and derivative metabolic process; thiamine and derivative metabolism; thiamine-containing compound metabolism
Parent terms: is a sulfur compound metabolic process; is a pyrimidine-containing compound metabolic process
Child terms with annotated genes: thiamine metabolic process (1); thiamine diphosphate metabolic process (3); thiamine-containing compound biosynthetic process (3)
